microRNA set: cytoskeleton organization
Species: Mus musculus
Database: miEAA, miRPathDB GO Biological process mature

microRNAs (5):
mmu-miR-1932, mmu-miR-450a-5p, mmu-miR-466b-5p, mmu-miR-466c-5p, mmu-miR-466o-5p
